positive regulation of chylomicron remodeling
Rattus norvegicus, Gene Ontology annotations

Any process that increases the rate, frequency, or extent of chylomicron remodeling. Chylomicron remodeling is the acquisition, loss or modification of a protein or lipid within a chylomicron, including the hydrolysis of triglyceride by lipoprotein lipase and the subsequent loss of free fatty acid.

Identifier: GO:0090319
Synonyms: positive regulation of chylomicron remodelling
Parent terms: is a positive regulation of cellular component organization; is a positive regulation of multicellular organismal process; is a regulation of chylomicron remodeling
Regulates: positively regulates chylomicron remodeling
Aspect: biological process
Evidence codes: ISO sequence orthology

Genes annotated directly (1):
- Gpihbp1 (glycosylphosphatidylinositol anchored high density lipoprotein binding protein 1): involved in, ISO
